Gene list: PMC10261899-mmc3.xlsx-Table S2D-TEC DMRs-Unnamed 97 TEC
Species: Homo sapiens
Database: Enrichr library Rummagene kinases
Study: PMC10261899
Set type: gene sets mined from supplementary tables of open-access papers
Resource: https://rummagene.com/

Genes (15):
LRIF1, MLH1, OSCP1, HTR1A, KCNJ16, NPY, TCF4, PCYT1B, PCTP, MED18, TACR3, TBC1D15, NDUFAF1, PLAC8, RPH3AL
